Gene set: TG(20:0/18:4(6Z,9Z,12Z,15Z)/22:5(7Z,10Z,13Z,16Z,19Z))
Species: Homo sapiens
Database: Harmonizome dataset HMDB Metabolites of Enzymes
Link: http://www.hmdb.ca/metabolites/HMDB46124
Set type: metabolite
Association: protein-metabolite associations by manual literature curation
Measurement: association by literature curation

Genes (34):
- APOA1 (apolipoprotein A1)
- APOA4 (apolipoprotein A4)
- APOA5 (apolipoprotein A5)
- APOB (apolipoprotein B)
- APOC3 (apolipoprotein C3)
- APOE (apolipoprotein E)
- CD36 (CD36 molecule (CD36 blood group))
- CEL (carboxyl ester lipase)
- CES1 (carboxylesterase 1)
- CETP (cholesteryl ester transfer protein)
- CPT1A (carnitine palmitoyltransferase 1A)
- CPT1B (carnitine palmitoyltransferase 1B)
- CPT2 (carnitine palmitoyltransferase 2)
- DGAT1 (diacylglycerol O-acyltransferase 1)
- DGAT2 (diacylglycerol O-acyltransferase 2)
- LIPA (lipase A, lysosomal acid type)
- LIPC (lipase C, hepatic type)
- LIPE (lipase E, hormone sensitive type)
- LIPF (lipase F, gastric type)
- LIPG (lipase G, endothelial type)
- LPL (lipoprotein lipase)
- MGLL (monoglyceride lipase)
- MOGAT1 (monoacylglycerol O-acyltransferase 1)
- MOGAT2 (monoacylglycerol O-acyltransferase 2)
- MOGAT3 (monoacylglycerol O-acyltransferase 3)
- MTTP (microsomal triglyceride transfer protein)
- P4HB (prolyl 4-hydroxylase subunit beta)
- PLB1 (phospholipase B1)
- PNLIP (pancreatic lipase)
- PNLIPRP1 (pancreatic lipase related protein 1)
- PNLIPRP2 (pancreatic lipase related protein 2 (gene/pseudogene))
- PNPLA3 (patatin like domain 3, 1-acylglycerol-3-phosphate O-acyltransferase)
- PNPLA4 (patatin like domain 4, phospholipase and triacylglycerol lipase)
- SLC27A1 (solute carrier family 27 member 1)
